Organism: Homo sapiens
Source: Harmonizome dataset DisGeNET Gene-Phenotype Associations
Set type: phenotype
Association: gene-phenotype associations curated from genetic association studies
Measurement: genetic association by data aggregation from genome-wide association and other genetic association studies

Genes (12):
- ALB (albumin)
- APOC3 (apolipoprotein C3)
- APOE (apolipoprotein E)
- AR (androgen receptor)
- CD36 (CD36 molecule (CD36 blood group))
- CRP (C-reactive protein)
- GH1 (growth hormone 1)
- GPT (glutamic--pyruvic transaminase)
- OLR1 (oxidized low density lipoprotein receptor 1)
- RBP4 (retinol binding protein 4)
- RETN (resistin)
- RYR3 (ryanodine receptor 3)

Gene list: Fat Redistribution
Link: https://www.disgenet.org/browser/0/1/0/C0856151
